Organism: Homo sapiens
Source: Harmonizome dataset DisGeNET Gene-Disease Associations
Set type: disease
Association: gene-disease associations curated from genetic association studies
Measurement: genetic association by data aggregation from genome-wide association and other genetic association studies

Genes (19):
GREM1 IARS1 ROBO2 WNT5A FANCA KMT2D RAP1A FANCC EYA1 POGZ PIGL TP63 KDM6A UPK3A FANCD2 FANCE RAP1B CDK13 TNXB

Gene list: Duplicated Collecting System
A duplication of the collecting system of the kidney. (Human Phenotype Ontology, HP_0000081)
Link: https://www.disgenet.org/browser/0/1/0/C1858565
